# dephosphorylation (GO:0016311)

Organism: Danio rerio
Source: FishEnrichr library GO Biological Process GeneRIF
Set type: genes linked to the term through PubMed papers that mention both

Genes (16):
mapk1, ptpn9a, stat3, larp7, stat6, ppp1r12a, ppp1cb, cdk9, tbk1, ppfia1, camk1da, mapk3, kif7, ptpa, camk1db, hipk2
